Organism: Homo sapiens
Source: Enrichr library lncHUB lncRNA Co-Expression
Set type: genes whose expression correlates most with the named gene across public RNA-seq samples
Resource: https://amp.pharm.mssm.edu/lnchub/

Genes (100):
- ADIG (adipogenin)
- AFAP1L2 (actin filament associated protein 1 like 2)
- AFF1 (ALF transcription elongation factor 1)
- APLP2 (amyloid beta precursor like protein 2)
- ARMCX2 (armadillo repeat containing X-linked 2)
- ATP13A4 (ATPase 13A4)
- B9D1 (B9 domain containing 1)
- C16orf46 (chromosome 16 open reading frame 46)
- C16orf89 (chromosome 16 open reading frame 89)
- C22orf39 (chromosome 22 open reading frame 39)
- CCDC187 (coiled-coil domain containing 187)
- CLIC3 (CLIC family member 3)
- CLN5 (CLN5 lysosomal BMP synthase)
- CPQ (carboxypeptidase Q)
- CPVL (carboxypeptidase vitellogenic like)
- CRYBG3 (crystallin beta-gamma domain containing 3)
- CRYGN (crystallin gamma N)
- CTSB (cathepsin B)
- CYRIA (CYFIP related Rac1 interactor A)
- DAPK2 (death associated protein kinase 2)
- DIO1 (iodothyronine deiodinase 1)
- DIO2 (iodothyronine deiodinase 2)
- DRC11 (dynein regulatory complex subunit 11)
- DUOX1 (dual oxidase 1)
- DUOXA1 (dual oxidase maturation factor 1)
- ECRG4 (ECRG4 augurin precursor)
- ENTREP1 (endosomal transmembrane epsin interactor 1)
- ESAM (endothelial cell adhesion molecule)
- EXOC6 (exocyst complex component 6)
- FAM167A (family with sequence similarity 167 member A)
- FOXE1 (forkhead box E1)
- FRMD3 (FERM domain containing 3)
- FSCN2 (fascin actin-bundling protein 2, retinal)
- GAL3ST3 (galactose-3-O-sulfotransferase 3)
- HHEX (hematopoietically expressed homeobox)
- HIRA (histone cell cycle regulator)
- ID4 (inhibitor of DNA binding 4)
- INPP5J (inositol polyphosphate-5-phosphatase J)
- IPCEF1 (interaction protein for cytohesin exchange factors 1)
- IYD (iodotyrosine deiodinase)
- KCNJ16 (potassium inwardly rectifying channel subfamily J member 16)
- KHDRBS2 (KH RNA binding domain containing, signal transduction associated 2)
- LCN12 (lipocalin 12)
- LIPG (lipase G, endothelial type)
- LPCAT2 (lysophosphatidylcholine acyltransferase 2)
- LRRC2 (leucine rich repeat containing 2)
- LYRM9 (LYR motif containing 9)
- MRPS6 (mitochondrial ribosomal protein S6)
- MTCH1 (mitochondrial carrier 1)
- MUC15 (mucin 15, cell surface associated)
- NALF2 (NALCN channel auxiliary factor 2)
- NKX2-1 (NK2 homeobox 1)
- NPC2 (NPC intracellular cholesterol transporter 2)
- NPNT (nephronectin)
- OTOS (otospiralin)
- PAX8 (paired box 8)
- PBXIP1 (PBX homeobox interacting protein 1)
- PDE1A (phosphodiesterase 1A)
- PDE8B (phosphodiesterase 8B)
- PEBP1 (phosphatidylethanolamine binding protein 1)
- PEF1 (penta-EF-hand domain containing 1)
- PLPP3 (phospholipid phosphatase 3)
- RAP1GAP (RAP1 GTPase activating protein)
- RAPGEF3 (Rap guanine nucleotide exchange factor 3)
- REEP5 (receptor accessory protein 5)
- RIOX2 (ribosomal oxygenase 2)
- RSPH6A (radial spoke head 6 homolog A)
- SALL1 (spalt like transcription factor 1)
- SDC2 (syndecan 2)
- SELENOV (selenoprotein V)
- SERGEF (secretion regulating guanine nucleotide exchange factor)
- SFTA3 (surfactant associated 3)
- SH3BGRL2 (SH3 domain binding glutamate rich protein like 2)
- SLC25A29 (solute carrier family 25 member 29)
- SLC26A4 (solute carrier family 26 member 4)
- SLC26A7 (solute carrier family 26 member 7)
- SLC5A3 (solute carrier family 5 member 3)
- SNX1 (sorting nexin 1)
- SNX5 (sorting nexin 5)
- SORBS2 (sorbin and SH3 domain containing 2)
- ST6GAL2 (ST6 beta-galactoside alpha-2,6-sialyltransferase 2)
- STX12 (syntaxin 12)
- SYTL3 (synaptotagmin like 3)
- TG (thyroglobulin)
- TMED4 (transmembrane p24 trafficking protein 4)
- TMEM233 (transmembrane protein 233)
- TMEM243 (transmembrane protein 243)
- TMEM50B (transmembrane protein 50B)
- TMT1A (thiol methyltransferase 1A)
- TPMT (thiopurine S-methyltransferase)
- TPO (thyroid peroxidase)
- TRMT9B (tRNA methyltransferase 9B (putative))
- TSHR (thyroid stimulating hormone receptor)
- TXNL1 (thioredoxin like 1)
- VSTM4 (V-set and transmembrane domain containing 4)
- WDR86 (WD repeat domain 86)
- WSCD2 (WSC domain sialate O sulfotransferase 2)
- ZBED2 (zinc finger BED-type containing 2)
- ZBTB4 (zinc finger and BTB domain containing 4)
- ZNF804B (zinc finger protein 804B)

Gene set: LINC01571
